molybdenum
Homo sapiens, Harmonizome dataset GeneRIF Biological Term Annotations

Set type: biological term
Association: gene-biological term associations from literature-supported statements describing functions of genes
Measurement: association by literature curation

Genes (11):
- GPHN (gephyrin)
- MOCOS (molybdenum cofactor sulfurase)
- MOCS1 (molybdenum cofactor synthesis 1)
- MOCS2 (molybdenum cofactor synthesis 2)
- MOCS3 (molybdenum cofactor synthesis 3)
- MTARC1 (mitochondrial amidoxime reducing component 1)
- MTARC2 (mitochondrial amidoxime reducing component 2)
- NFS1 (NFS1 cysteine desulfurase)
- SUOX (sulfite oxidase)
- TST (thiosulfate sulfurtransferase)
- XDH (xanthine dehydrogenase)
